Organism: Homo sapiens
Source: Harmonizome dataset CCLE Cell Line Gene Mutation Profiles
Set type: cell line
Association: gene-cell line associations by mutation of gene in cell line
Measurement: gene mutation by hybrid capture sequencing

Genes (72):
TP53, MAPKBP1, TEC, EPHA5, INHBA, CHD1, CDK18, AKAP9, MAPKAPK3, CHN1, PIK3C2G, PRKDC, NFIA, MTOR, MAP3K14, PMAIP1, COQ8A, TP63, TSC2, NOTCH4, NFATC1, PTPN1, ADAM17, NPAP1, VEGFC,
PTPRD, NR1H2, GRIA3, LSP1, AAK1, ITPR2, ADAM32, EDN1, CLTCL1, DST, LRP2, LCP1, FGFR3, CCND3, ERC1, ETV1, RICTOR, ILK, GLI1, LAMA1, FURIN, BCR, AKAP12, MAP3K1, MAP4K5,
DACH1, EPHA8, MAML3, MYC, PAX3, NEK3, ADAM28, ALPK2, RBPJ, GUCY2C, DYRK1A, CXCR4, MAP3K4, CEP43, CHD9, MAF, FLI1, CREB3L2, NCAM1, ERCC2, ERBB4, ADAMTS20

Gene set: ST486
disease: Burkitts lymphoma (Cell Line Ontology, CLO_0009143)
